Organism: Homo sapiens
Source: Harmonizome dataset GO Biological Process Annotations 2015
Set type: biological process

Genes (73):
OAS2, IRF2, CAMK2G, CAMK2B, TRIM5, IFNGR2, IRF6, SUMO1, GBP1, IRF8, CAMK2A, SOCS3, IRF5, TRIM62, JAK2, IRF3, HLA-DPB1, NCAM1, HLA-DRB4, JAK1, TRIM8, TRIM68, HLA-DPA1, TRIM34, IFNG,
HLA-DQB1, TRIM26, CD44, OAS1, PTPN2, OASL, TRIM25, SOCS1, IRF7, HLA-DRA, CAMK2D, TRIM38, HLA-G, TRIM21, B2M, FCGR1BP, FCGR1A, IRF4, PML, PTPN6, HLA-E, MT2A, HLA-DQA2, HLA-DRB3, TRIM31,
IFNGR1, IFI30, PIAS1, MID1, HLA-F, IRF9, HCK, PTAFR, HLA-DRB5, VCAM1, STAT1, CIITA, TRIM22, GBP2, PTPN11, HLA-DQB2, PTPN1, HLA-DRB1, PRKCD, ICAM1, OAS3, IRF1, SP100

Gene list: interferon-gamma-mediated signaling pathway
A series of molecular signals initiated by the binding of interferon-gamma to a receptor on the surface of a cell, and ending with regulation of a downstream cellular process, e.g. transcription. Interferon gamma is the only member of the type II interferon found so far. (Gene Ontology, GO_0060333)
Link: http://amigo.geneontology.org/amigo/term/GO:0060333
